Organism: Homo sapiens
Source: miEAA, NPInter mature

microRNAs (5):
- hsa-miR-135b-5p
- hsa-miR-186-3p
- hsa-miR-493-5p
- hsa-miR-495-3p
- hsa-miR-5688

microRNA set: NONHSAG025486
